Organism: Homo sapiens
Source: Harmonizome dataset GeneSigDB Published Gene Signatures
Set type: PubMedID
Association: gene-PubMedID associations by PubMedID of publication reporting gene signature
Measurement: association by data aggregation

Genes (45):
FABP4 IARS2 ARPC4 AKAP12 ATF3 FCN1 CD1A UVRAG MAOA TUBB LAIR1 MRC1 CCR1 RPS16 CTBS IFNGR2 UBD SPINT2 ARHGDIB FCGR3A CDKN1A DOK2 ABCC3 FMNL1 PMP22
CCR7 C3 WIPF1 PSME1 BIRC3 LAMB3 F13A1 CDC23 RGS1 YEATS2 C1S MGLL CCL17 MAFB S100A9 SYNGR2 TGFBI CSF1R IFITM3 CSF3R

Set: 16368891-Table1
Study: PMID:16368891
Link: http://genesigdb.org/genesigdb/signaturedetail.jsp?signatureId=16368891-Table1
